Organism: Bos taurus
Source: Gene Ontology annotations
Aspect: cellular component
Evidence codes: IEA electronic annotation

Genes annotated directly (2):
- TELO2 (telomere maintenance 2): part of, IEA
- TTI2 (TELO2 interacting protein 2): part of, IEA

GO term: TTT Hsp90 cochaperone complex
A Hsp90 cochaperone complex acting as an adapter between Hps90 and its substrates, members of the PIKK kinase family.
Identifier: GO:0110078
Synonyms: Tel2-Tti1-Tti2; TELO2-TTI1-TTI2; Triple T complex; TTT complex
Parent terms: is a protein-containing complex
